Compound: TETRODOTOXIN
Species: Homo sapiens
Database: DGIdb

Targets (10):
- XK (X-linked Kx blood group antigen, Kell and VPS13A binding protein): TTD
- SCN2A (sodium voltage-gated channel alpha subunit 2): TdgClinicalTrial
- SCN11A (sodium voltage-gated channel alpha subunit 11): TdgClinicalTrial
- SCN3A (sodium voltage-gated channel alpha subunit 3): blocker; GuideToPharmacology, TdgClinicalTrial
- SCN4A (sodium voltage-gated channel alpha subunit 4): blocker; GuideToPharmacology, TdgClinicalTrial
- SCN9A (sodium voltage-gated channel alpha subunit 9): blocker; GuideToPharmacology, TdgClinicalTrial
- SCN10A (sodium voltage-gated channel alpha subunit 10): TdgClinicalTrial
- SCN8A (sodium voltage-gated channel alpha subunit 8): TdgClinicalTrial
- SCN1A (sodium voltage-gated channel alpha subunit 1): blocker; GuideToPharmacology, TdgClinicalTrial
- SCN5A (sodium voltage-gated channel alpha subunit 5): TTD, TdgClinicalTrial
